# positive regulation of aspartic-type peptidase activity

Organism: Homo sapiens
Source: miEAA, miRPathDB GO Biological process mature

microRNAs (3):
hsa-miR-205-5p, hsa-miR-200c-3p, hsa-miR-5007-3p
